Organism: Homo sapiens
Source: Enrichr library Rare Diseases GeneRIF ARCHS4 Predictions
Set type: genes associated with a disease
Resource: https://www.ncbi.nlm.nih.gov/gene/about-generif

Genes (200):
CEP170B, PLXNB3, PCDHGC3, INF2, CUEDC1, PTK7, GPRC5B, NLGN2, EPB41L1, PLXNB2, B4GALNT4, TMEM132A, SCRIB, EFEMP2, TMEM63B, ASPNAT, ARHGAP35, SKI, TMEM184B, ZNF358, ZC3H7B, GABBR1, SDC3, RAB11FIP3, HTRA1,
TRIO, ARFGAP1, PHLDB1, INTS1, AGAP3, DYNC1LI2, COL16A1, TNPO2, MAP4, GIPC1, PLXNB1, MAP3K10, MXRA8, FMNL2, CERCAM, PLEKHB1, NCOR2, DENND2B, NAV2, UBA1, PTMS, HCN2, EPB41L2, TAOK2, EPN2,
ATRN, CERS1, PKD1, CD81, ADD1, THY1, CDC42BPB, NFIC, DKK3, ACAP3, LAMB2, SLC39A7, ADGRB2, BRSK1, SBF1, CTNNA1, CNTNAP1, TIMP2, NDST1, KCNJ10, ABCA2, FAM168A, METRN, LRP3, SASH1,
CDC42EP4, HDLBP, DAG1, SLC25A23, OBSL1, GTF2IP4, SORBS3, PIK3R2, PTPRS, SLC22A17, DAB2IP, NFE2L1, LMNA, SLC12A4, KLC2, SGSM2, PTTG1IP, MPRIP, TMEM94, AP3D1, FKBP10, DLG4, SNX33, FAM168B, MLLT1,
CTIF, AKT1, MAP1A, PIP5K1C, PTPA, DDR1, GPSM1, LTBP3, SH3GLB2, SH3BP4, CHPF, SORT1, SPTAN1, TSPAN9, SCAF1, BCL2L2, RAI1, LZTS2, RHBDF1, QKI, PRRC2B, HS6ST1, ANKRD52, CNOT12, GPC1,
GNB1, SPTBN1, THRA, CDK18, NOMO1, DYNC1H1, FKBP9, TNS2, NCS1, SCRN1, BCAR1, MAPK8IP1, LRIG1, SYDE1, AP2M1, CDC42EP1, SCARA3, ERF, GPR107, GNL1, DVL3, MTSS2, DAPK3, MYO1C, SELENON,
CLIP2, ARHGAP39, CELSR2, CIC, MRC2, MEGF8, GDI1, DAAM2, SH3PXD2A, PTPN23, AHCYL1, TTYH3, ADORA1, ARHGEF17, CLPTM1, BTBD2, BSG, ARHGEF25, CENPB, LRP1, SH3PXD2B, DNAJB2, RTKN, AGAP1, SEC61A1,
NDRG2, NFIX, CADM4, WFS1, LAMC1, C1QL1, SLC4A2, ABL1, ARHGAP21, ADCY6, DCTN1, NUMA1, ZCCHC24, TOM1L2, ITM2C, SREBF2, ATN1, MINK1, APP, RUSF1, CORO2B, SCARF2, NACC2, RAB11FIP5, MTCL2

Set: Ependymoma
